Organism: Homo sapiens
Source: Enrichr library Rummagene signatures
Set type: gene sets mined from supplementary tables of open-access papers
Resource: https://rummagene.com/

Labelled down (913):
NMI, TRAF4, PRKRIP1, VDAC1, RUVBL2, DTYMK, TBCE, RPRD1A, PIGF, DALRD3, NUP155, OPA1, NOP56, RPAIN, UMPS, SLC6A8, RHOB, PSMD3, UBIAD1, RXYLT1, PDGFA, THEM4, PDLIM5, GSPT1, GPD2,
KLHL7, MSI2, HSPA4, HSBP1, MS4A7, RETSAT, MAD1L1, RALGAPA1, ZC3HC1, CT45A5, SAMM50, MRPL39, SFPQ, EIF4G1, AGPS, TXNDC5, TMLHE, PSPC1, ATG5, PRDX6, CISD1, STAR, CABLES1, NUP205, ARF1,
ILF2, BPNT2, CBR1, ARPC5L, SAXO6, FIP1L1, CDCA7L, NCBP2L, TNRC6A, ZNF655, NUCKS1, TMEM43, SCOC, CELF1, LRRC8B, DCUN1D4, TCF3, HMMR, SNIP1, COA3, GNPDA2, KLHL28, PEBP1, MRPL9, FXR1,
INSIG2, USP54, UBE2N, HSP90AB3P, FUBP1, PCGF6, DCTN4, IL6R, CDADC1, RAD54B, GIMAP6, CUL4A, MAN2A1, EIF4E3, NEDD8, POLR3E, PPP1CB, MMADHC, TMEM38B, MVB12A, TYW3, GNAS, SLC30A5, EIF2S3B, IGLL1,
FBXL20, TRIM16, ATP5F1B, RSL1D1, SYAP1, PLK4, MAP4K5, RHEB, PSME3, TMEM126B, YBX3, FGFR1OP2, RTP4, SAMSN1, MEST, GALM, MARCKSL1, COPS2, CCDC47, CT45A7, KLHL12, RASA1, ETV6, SLC7A5, SPAG6,
GFM1, ZNF521, CBS, SNRNP27, GPT2, CLCC1, TFB2M, LYAR, PSPH, ZHX1, NTMT1, COX10, DENND10, WBP11, TMEM50B, GTPBP4, CCDC127, CEP70, CD55, GPHN, BDH1, BCAT1, USP7, RNGTT, UFSP2,
AFF1, FBXO45, PPP1R7, DHFR, LRPPRC, SCP2, P4HB, MPHOSPH9, CSNK2A1, PPP1R2B, KHDRBS1, GDI2, BID, SLC27A2, NDUFAF2, TDP2, MED30, SAV1, MTFR2, ZNRF1, FAM86B2, FKBP1A, FLT3, ADH5, COPB1,
AIMP1, TMEM41B, MAP2K4, MAP1LC3B2, CLIC4, HVCN1, ZBTB35, LZIC, NPR3, CDK1, USO1, TMEM70, MED27, RAP2C, U2SURP, KIFBP, AQP3, XRCC4, NUDT1, HTATIP2, PUS7, MRPS22, ACSL1, AK2, NUS1,
SRRD, NUDC, SEH1L, CCDC34, CAMKK2, TRIM16L, CHCHD7, TFG, PPP2R1B, XPO5, KCNN2, DNAJC19, METTL8, MRPS10, VPS29, NSDHL, PGK1, TIMM23, PRPS2, LAP3, CLN8, INTS7, ALDH6A1, HNRNPDL, GAL,
MCM4, CDCA3, TSEN2, PSME3IP1, MRPL16, MRPL57, SLC2A3, CHRFAM7A, ACLY, FAM86B1, SUMO3, IGLL5, CCDC82, ITPR1, PHLPP1, USP16, STON1-GTF2A1L, CHEK2, IL15RA, DCUN1D5, RPL14, CDK9, ME2, ATP6V0A2, AURKA,
FEM1A, LEPROTL1, CLINT1, PSMG1, TBCA, MIB1, PARVB, SLC20A2, MRPL13, NANOS1, PSAT1, LACTB, NR2C2AP, SUB1, TMEM160, HES6, AGPAT3, BAHCC1, MTREX, NCBP2, PPM1D, NFU1, MEMO1, P4HA1, ECPAS,
HOXA5, UBE2G1, CTDSPL2, SMC4, ASCC1, FOXRED2, EXTL2, GNAI3, TFDP3, PYGL, SLC1A4, CT45A6, GALK2, LIG3, TSR1, MAD2L2, PIP4K2A, BSG, STMN3, GYG1, CCT3, KDM5B, ARID1B, YTHDC2, TAF9,
DPH5, CCNB1, MTX2, LSM3, SRPRB, NT5DC1, DDX3X, NSFL1C, SNTB1, HSP90AB1, POLDIP3, SAE1, UBE4B, WDR4, GRPEL1, YEATS2, SPPL2A, MRPL11, RRBP1, CDC6, MRPL14, HYCC1, DIS3L, CDKN3, LACTB2,
METTL13, EXOSC5, LSM4, TEC, ANKMY2, MRS2, COA4, NOL9, B9D1, PPID, SARS2, DESI2, ID1, NCOR1, SSU72, AGO2, TIMM23B, RRAGA, GRSF1, RBAK, RAMACL, RAB34, KCTD5, DRC8, RPL39L,
RPF2, GGA2, EIF2B3, RBBP7, STAU2, LRRFIP2, CTSC, ARRB1, MFAP3, GLRX3, ARHGAP19, CORO1C, CHPT1, PRDX3, TAOK3, DIMT1, PDCD2L, DUS3L, NIPA1, DEPDC7, HOXA11, APOO, NANP, SPCS3, MACROH2A1,
PLRG1, RHOF, SHMT2, MRPS30, BCAS2, ZNF654, MRPL1, TADA1, DHRS7B, ZNRF2, SNRPGP15, POC1A, ENSA, PEA15, CUTC, PWP2, NAT10, RBMX, ARPC1A, ZCRB1, SNAP23, TLE3, PCM1, USP1, BIK,
RDX, TTC7A, KYNU, RBM19, MEF2C, SYPL1, CENPA, CCNA2, RPP40, PDCD10, GNE, MCCC2, TOX4, DNAJC14, GALC, HSPA13, FLI1, C1QBP, MCFD2, SDC2, HSPA4L, IRAK1, TRIM13, BOLA3, NSD2,
TM7SF3, MEIS2, KAZN, CSRP3, NAE1, MRPL43, MRPS28, KRT10, PPIE, NUBPL, EEF2KMT, NDUFB4, RAB35, DPY30, NFYB, ASXL1, BAD, ANKRD17, PUDP, DCAF4, NUP98, DICER1, MRPS17, CT45A2, RAC2,
UBR5, CKAP5, PDSS2, SLC25A33, RCC1L, MAFF, ZDHHC4, CSNK2B, BCS1L, SLF2, RAP1GDS1, UBXN7, TMED5, SCAF8, TM9SF1, PCID2, RGS1, CHMP2B, PRR5L, PPP2R2D, WAPL, CREB1, SRGAP2, ZNRD2, SNRPB,
MCM5, NDUFS3, NQO1, USP22, TCF12, UEVLD, DFFB, RGS16, CT45A10, NUDCD1, ACP1, MCM7, SSNA1, HNRNPF, MEIS1, KANK2, KDELR2, TOR1B, CDC123, NAA15, AVEN, PCNP, TMEM154, G3BP2, EEF1E1,
FKBP1C, SLC19A1, PPP1R2P1, GTF2I, ATP11B, CD99, TSKS, HDLBP, TOR3A, SSB, RFC3, RHOBTB3, PSMD6, TUBE1, METTL2A, RANBP9, RAB14, QRSL1, RREB1, SNURF, SRSF4, EARS2, IRAG2, NMT1, RPL18A,
PCBD1, GPR84, PAIP1, NIPSNAP2, UBE2NL, POLR3G, APRT, CNOT6L, FAIM, EIF4EBP1, GCHFR, PJA1, PPFIBP1, TSPO, EIF2B1, BAZ2B, ACOT7, GADD45GIP1, PDCD5, RABEPK, TUBD1, DHFR2, STEAP1, GEMIN5, PARL,
BRCC3, SRSF1, MTFP1, DCAF6, TGFBRAP1, TIA1, HPDL, NDUFC2-KCTD14, DCAF4L2, PPP1R8, CSTF3, SYNCRIP, CPEB2, FBXO6, XPO7, PIAS2, HMGCR, PAK1, RAPGEF6, ZXDC, POLR2D, PHF10, EXO1, EIF3A, UBTD2,
MRPL46, MORF4L1, ATL2, PHF3, SUPV3L1, GTPBP2, COQ5, TRMT5, APPBP2, EXOSC3, NFYA, MRPS18A, PGAM5, GART, UCHL3, BUB3, TMEM68, SNRPG, SYK, INO80C, TUBGCP4, NSMCE4A, EPB41L4A, DACH1, PPTC7,
CENPV, RFC2, PLS1, ASF1A, PLAGL2, DDX21, SREK1IP1, CT45A8, DCAF7, RBM14-RBM4, FBXO8, BUB1, DTNBP1, EGLN1, PDIA6, PPP1R2, HACD1, ZNF511, ALKBH3, TBC1D2B, SQSTM1, MRPS23, PTPMT1, PPP4R3B, CUL3,
FRYL, LARP4B, PNRC1, RBM45, DENND10P1, PSMA3, SLAIN2, ISCA1, PSMD12, PFDN6, POLR1A, ANAPC10, PEX3, SYNPO2, LARP1, MCM10, MAP3K7, NCK1, SENP6, RABEP1, UBAP2L, CSNK2A3, WIPF1, DYNLRB1, PACRGL,
TMF1, LRRC34, THOC5, MTFMT, CCL28, MAGOH, SF3A1, EMG1, EIF2S3, MLH3, TRAM1, PPP2R3C, NUP88, GIN1, SNAPC5, UTP4, FAM114A2, MAP3K20, ZRANB2, XRN2, SAR1B, DHX9, HAUS7, HACL2, NOL6,
MTHFD1, MR1, YIPF3, DEAF1, DNMT1, TMEM97, GOT1, MAPK1, RAB6B, ALG3, OGFOD1, NDUFC2, YEATS4, DCTN6, CHRNA7, ANXA7, FAM20B, SIVA1, TFDP1, FBXO16, CCPG1, FBXO5, ESYT2, CT45A9, SURF4,
IDE, GATA2, RNF170, BLOC1S4, PPP3R1, RPF1, YWHAE, HACL1, NOLC1, EFNA5, COQ3, NECTIN2, NAA20, SEC11C, UAP1, RBM14, PARP2, PDE7A, MCAT, SEC61A1, NRBF2, MRPS2, ATAD2, KLC1, ELF2,
WT1, LLPH, GTF2E1, MYO6, CALR, DTNA, ERGIC2, BCCIP, GAS6, DYNC1LI1, HNRNPR, RAMAC, CTSS, CENPW, AP1S1, DCAF4L1, LAS1L, EIF1, ETFDH, CCDC59, CSDE1, YAF2, CT45A1, EBNA1BP2, SETMAR,
MRTO4, COPZ1, IMP4, BDH2, MRAS, FBXO17, DHODH, DNAJC24, USP6NL, GNB1, SLC35D1, NEK6, IFT22, STEAP1B, IFT38, COMT, CSE1L, TTC28, POLR2E, CEP72, CEACAM21, RCL1, RIDA, NDUFS7, CCT2,
NOL7, MSH6, TRIM59, ALYREF, SKP2, RBBP4, TYMS, SELENOT, HSPA9, AIP, INSIG1, MKKS, MAP1LC3B, HEATR1, BBX, GTF3A, APBB2, TM9SF3, SRRT, MTA3, BLOC1S5, PYROXD1, NET1, WNK1, POP4,
SLC16A3, XPNPEP3, TXLNG, SNX5, KPNB1, MRPS12, MED6, CT45A3, ATP6V1A, SCAF11, ITGB3BP, MED20, CDK7, MOV10, MCRS1, SNX2, RRM1, UCK2, AJUBA, CNOT7, TREX2, LGALS8, TSFM, CDK6, OAZ1,
FDX1, HAT1, SORD, RFC1, SHOX2, HAX1, TMEM135, HNRNPU, ANKRD37, CDC5L, LYRM1, GTPBP10, FUT7, HSPD1, CENPN, METTL2B, TAF4B, NONO, ANAPC16, TPM4, HOXA7, REXO4, MRPL3, PLAUR, CSPG4,
SRSF9, MED21, SMARCE1, UBR3, PSMD4, ACSL3, TRAP1, SOCS2, RAE1, SAP30BP, NIT2, MTFR1, UBC, TGDS, BDNF, RUNX2, SNRPN, PITRM1, CREBZF, CEP57, VDAC3, HLTF, DYRK2, DNAJB12, MLLT10,
SNRPD1, PIGC, GHITM, SEPHS1, RBL1, PCGF5, ERGIC1, MPZL1, MYBPH, ZNF395, TBC1D31, PTRH2, SLC16A1, MBNL1, MAGT1, ADSS1, MRPL4, MED23, CLP1, SLC2A14, CDK8, FOXP1, ARIH1, ARFGEF1, MKLN1,
SLC29A1, PLCXD1, PTBP1, MALT1, FKBP7, SIGMAR1, RC3H2, STON1, PAICS, ARV1, NUDT7, SAP18, TPP2

Gene list: PMC4390532-NIHMS669030-supplement-2.xlsx-EPZ4777 down-ABHD11
Study: PMC4390532
